Organism: Mus musculus
Source: miEAA, NPInter mature

microRNAs (1):
mmu-miR-93-5p

microRNA set: NONMMUG020280
